GO term: positive regulation of synoviocyte proliferation
Species: Macaca mulatta
Database: Gene Ontology annotations
Description: Any process that activates or increases the frequency, rate or extent of synoviocyte proliferation.
Identifier: GO:1901647
Synonyms: up regulation of synoviocyte proliferation; up-regulation of synoviocyte proliferation; upregulation of synoviocyte proliferation
Parent terms: is a positive regulation of epithelial cell proliferation; is a regulation of synoviocyte proliferation
Regulates: positively regulates synoviocyte proliferation
Aspect: biological process
Evidence codes: IBA biological aspect of ancestor

Genes annotated directly (1):
- SAAL1 (serum amyloid A like 1): involved in, IBA
